Fragile histidine triad protein (FHIT)
Therapeutic Target Database, successful target

Gene: FHIT
Synonyms: Fragile histidinetriad protein; Fragile histidinetriad (FHIT) gene; Dinucleosidetriphosphatase; Diadenosine 5',5'''-P1,P3-triphosphate hydrolase; Bis(5'-adenosyl)-triphosphatase; AP3AASE; AP3A hydrolase
Class: Acid anhydride hydrolase
EC number: EC 3.6.1.29
Function: Can also hydrolyze P(1)-P(4)-bis(5'-adenosyl) tetraphosphate (Ap4A), but has extremely low activity with ATP. Modulates transcriptional activation by CTNNB1 and thereby contributes to regulate the expression of genes essential for cell proliferation and survival, such as CCND1 and BIRC5. Plays a role in the induction of apoptosis via SRC and AKT1 signaling pathways. Inhibits MDM2-mediated proteasomal degradation of p53/TP53 and thereby plays a role in p53/TP53-mediated apoptosis. Induction of apoptosis depends on the ability of FHIT to bind P(1)-P(3)-bis(5'-adenosyl) triphosphate or related compounds, but does not require its catalytic activity, it may in part come from the mitochondrial form, which sensitizes the low-affinity Ca(2+) transporters, enhancing mitochondrial calcium uptake. Functions as tumor suppressor. Cleaves P(1)-P(3)-bis(5'-adenosyl) triphosphate (Ap3A) to yield AMP and ADP.

Drugs by highest clinical status
Approved: Fructose (inhibitor)
Investigative: Adenosine Monotungstate (inhibitor); Ado-P-Ch2-P-Ps-Ado (inhibitor)
